GO term: late endosome membrane
Species: Xenopus tropicalis
Database: Gene Ontology annotations
Description: The lipid bilayer surrounding a late endosome.
Identifier: GO:0031902
Parent terms: is a endosome membrane; part of late endosome
Child terms with annotated genes: multivesicular body membrane (6); cytoplasmic side of late endosome membrane (4)
Aspect: cellular component
Evidence codes: IBA biological aspect of ancestor; IEA electronic annotation; ISS sequence or structural similarity

Genes annotated directly (3):
- lamtor1 (late endosomal/lysosomal adaptor, MAPK and MTOR activator 1): located in, IEA; ISS
- mreg (melanoregulin): located in, ISS
- wdr91 (WD repeat domain 91): located in, ISS; IEA | is active in, IBA

Genes annotated directly: located in, ISS; IEA (4):
- abcb6 (ATP binding cassette subfamily B member 6 (LAN blood group))
- myof (myoferlin, gene 1)
- pld3 (phospholipase D family member 3)
- slc39a14 (solute carrier family 39 (zinc transporter), member 14)

Genes annotated directly: located in, IEA (58):
- vps11 (VPS11, CORVET/HOPS core subunit)
- rnf13 (ring finger protein 13)
- clcn3 (chloride channel, voltage-sensitive 3)
- ntrk1 (neurotrophic receptor tyrosine kinase 1)
- chmp1b (charged multivesicular body protein 1B)
- vopp1 (VOPP1, WBP1/VOPP1 family member)
- chmp4c (charged multivesicular body protein 4C)
- vps37a (vacuolar protein sorting 37 homolog A)
- vps16 (VPS16, CORVET/HOPS core subunit)
- arl8a (ARF like GTPase 8A)
- ap5m1 (adaptor related protein complex 5 subunit mu 1)
- cdip1 (cell death-inducing p53 target 1)
- nsg1 (neuronal vesicle trafficking associated 1)
- cd63 (CD63 molecule)
- tspan15 (tetraspanin 15)
- arl10b (ADP-ribosylation factor-like 10B)
- kcnk6 (potassium channel, two pore domain subfamily K, member 6)
- chmp2a (charged multivesicular body protein 2A)
- litafd (LITAF domain containing)
- slc11a2 (solute carrier family 11 member 2)
- tmem59 (transmembrane protein 59)
- vamp7 (vesicle associated membrane protein 7)
- atg9a (autophagy related 9A)
- abhd6 (abhydrolase domain containing 6)
- slc31a2 (solute carrier family 31 member 2)
- vps4b (vacuolar protein sorting 4 homolog B)
- slc30a3 (solute carrier family 30 (zinc transporter), member 3)
- vps41 (VPS41, HOPS complex subunit)
- vps33b (vacuolar protein sorting 33 homolog B)
- lamtor2 (late endosomal/lysosomal adaptor, MAPK and MTOR activator 2)
- tmem106b (transmembrane protein 106B)
- vps37b (VPS37B, ESCRT-I subunit)
- LOC100498592 (lipopolysaccharide-induced tumor necrosis factor-alpha factor homolog)
- pikfyve (phosphoinositide kinase, FYVE finger containing)
- LOC101730868 (lipopolysaccharide-induced tumor necrosis factor-alpha factor homolog)
- slc11a1 (solute carrier family 11 member 1)
- pld1 (phospholipase D1)
- slc1a1 (solute carrier family 1 (neuronal/epithelial high affinity glutamate transporter, system Xag), member 1)
- tpcn2 (two pore segment channel 2)
- LOC101730599 (tetraspanin-15)
- vps37d (VPS37D subunit of ESCRT-I)
- snx16 (sorting nexin 16)
- arl8b (ARF like GTPase 8B)
- mapkap1 (MAPK associated protein 1)
- chmp2b (charged multivesicular body protein 2B)
- slc31a1 (solute carrier family 31 (copper transporter), member 1)
- litaf (lipopolysaccharide-induced TNF factor)
- vps33a (VPS33A, CORVET/HOPS core subunit)
- clcn6 (chloride channel, voltage-sensitive 6)
- slc30a4 (solute carrier family 30 (zinc transporter), member 4)
- mvb12a (multivesicular body subunit 12A)
- lamtor3l (late endosomal/lysosomal adaptor, MAPK and MTOR activator 3 like)
- chmp4b (charged multivesicular body protein 4B)
- vps18 (VPS18, CORVET/HOPS core subunit)
- vps4a (vacuolar protein sorting 4 homolog A)
- rab7a (RAB7A, member RAS oncogene family)
- laptm4b (lysosomal protein transmembrane 4 beta)
- osbpl11 (oxysterol binding protein like 11)

Genes annotated directly: located in, IEA | is active in, IBA (8):
lamp1, atp13a2, pip4p1, pip4p2, atp13a3, stard3nl, stard3, vps36

Genes annotated directly: is active in, IBA (23):
atp13a5l baiap3 lamp5 marchf1 mhc2-daa gosr2 atp13a5l.2 lamp3 atp13a5 LOC108645255 LOC116406486 mhc2-dcb vti1a LOC100494846 rmc1 marchf8 atp13al lamp2 vti1b mhc2-dab atp13a4 mhc2-dma LOC105948244

Further genes annotated to more specific terms (2):
- sorl1 (sortilin-related receptor, L(DLR class) A repeats containing)
- hgs (hepatocyte growth factor-regulated tyrosine kinase substrate)
